negative regulation of reactive oxygen species biosynthetic process (GO:1903427)
Homo sapiens, miEAA, GO Annotations mature

microRNAs (3):
- hsa-miR-181a-5p
- hsa-miR-590-5p
- hsa-miR-21-5p
